# negative regulation of extrinsic apoptotic signaling pathway in absence of ligand

Organism: Canis lupus familiaris
Source: Gene Ontology annotations
Aspect: biological process
Evidence codes: IEA electronic annotation

Any process that stops, prevents or reduces the frequency, rate or extent of extrinsic apoptotic signaling pathway in absence of ligand.

Genes annotated directly: involved in, IEA (14):
CSF2, EYA1, EYA2, EYA3, EYA4, GATA1, GDNF, IFI6, IL1B, MAPK7, MCL1, TERT, TNF, UNC5B

Identifier: GO:2001240
Synonyms: negative regulation of extrinsic apoptotic signalling pathway in absence of ligand
Parent terms: is a negative regulation of signal transduction in absence of ligand; is a negative regulation of extrinsic apoptotic signaling pathway; is a regulation of extrinsic apoptotic signaling pathway in absence of ligand
Regulates: negatively regulates extrinsic apoptotic signaling pathway in absence of ligand
